Phenotype: mushroom body pedunculus
Species: Drosophila melanogaster
Database: FlyBase phenotype annotations (phenotypic class, or the anatomical structure affected)
Description: A bundle of neuron projections of Kenyon cells, dense with synapses, that extends from the calyx of the mushroom body to the base of the mushroom body lobe system (Ito et al., 1997).
Identifier: FBbt:00003687
Synonyms: PED; peduncle; peduncle of mushroom body; peduncule; peduncule of mushroom body; pedunculus
Parent terms: is a synaptic neuropil domain; is a mushroom body neuropil subdivision
Child terms with annotated genes: pedunculus of larval mushroom body (3)

Genes whose perturbation gives this phenotype (2):
- drl (derailed): drl<R343> PMID:9767102; drl<2> PMID:9767102
- mud (mushroom body defect): mud<2> PMID:8313986

Further genes annotated to more specific terms (3):
Atg1, Klc, Ptp69D
